Relations of Homo sapiens TRIM47 in MSigDB transcription factor motif sets, through Pathway Commons

TRIM47 has its expression controlled by BACH1; E2F1; HNF4A; JUN; REL; RELA; STAT5A; TFDP1.